SMAD3 (SMAD family member 3)
Homo sapiens, ChEA3 tissue library, endocrine glands

Content: genes co-expressed with the factor in samples of this tissue

Co-expressed genes (299):
TRAM2 AGRN ZNF217 RAI14 IPO7 ELK3 TOX2 ODAD2 MICAL2 CDCP1 PLCG1 RUNX2 EGFR TWF1 ARHGAP29 HMGA1 CD44 NUP98 POPDC3 CDC25B SP1 ACTBL2 PFKP ANKS6 GOLGA2P7
QSER1 LYPD6 MACROH2A1 THSD4 EPHA2 CAD C15orf62 ASXL1 LAYN ASAP2 KRT79 SIRPB1 TCF3 HMGA1P1 ARAP3 ITPRID2 RPLP0 TENT4A TGM2 XRCC5 DIDO1 BCL9L FLNA NCAPD2 RCC2
NETO1 SLC5A4 SF3A3 CLSTN1 TRIM28 COL7A1 EIF2A RASA3 SYNJ2 PHLDA1 NSMAF XPOT PKM LSM14B SOCS6 MYO1B DVL1 PTPRJ BNC1 FAM174B SNX18P9 LOXL2 ARSI DESI2 PLOD2
FGF2 ANKRD28 MYO1E WNT5A DDX31 TRIO AHNAK ZBTB26 PRKCI RP11-56B16.2 ZBTB18 RTTN PHC2 METTL4 SLCO4A1 PRDM10 RARG LITAF JPT2 CUL4B ADGRL4 PLK2 MAP3K4 PRRG1 PLEC
ELFN2 MGAT5B SACK1D TIMP2 RP11-697E2.6 NFXL1 EVC EPS8L2 DROSHA NPHP4 EPHB1 NUP188 PTPN14 TAF5L RP11-564D11.3 GLI3 CHRDL1 LAMB3 ANAPC1 ANKRD33B APCDD1L RP11-566K19.8 TGIF1 CCT4 WDFY1
UGT1A10 EXT1 S1PR5 MATR3 SLC35F2 SPOCK1 DHX9 EHD4 CSE1L SH3KBP1 AJAP1 PPP4R1 PLEKHA7 AC090945.1 HNRNPR NCAPD3 ALPK2 ADAMTS5 PDCD1LG2 NCKAP5 RRAS2 SKI FOSL1 AHCTF1 EIF3B
CCDC9B FTSJ3 SH3RF2 INCENP ANKRD20A7P SMARCC1 WNT7B AP2B1 INHBA SNX18P8 GEMIN5 NID2 NEK6 PALM2AKAP2 ZNF598 SF1 DPY19L2P1 SIRPD TFAP2A ZNF740 PTP4A2 EP400 ARHGAP23 NELFB COL12A1
MARVELD1 G3BP1 ATG16L1 MMP13 ZFP69B UBASH3B PLCXD2 SLC35F3 DDX21 INSYN2B CYP2J2 GCN1 NOLC1 NFRKB HDGF AIDA FLYWCH1P1 THEMIS2 KPNB1 ZFP91 PRKDC GLIS3 HP1BP3 AC004231.7 CTC-471F3.5
HNRNPL DDX18 SRPK1 GPAT3 IGHV1OR15-6 CYFIP1 MCMBP U2AF2 DRD3 POLR3G E2F7 SPANXA1 SPANXA2 HTR2C RARS1 ADAM10 SIPA1L3 MYOCD KLHL17 KIF2C SERPINB7 ITPR3 ADSS2 TMX3 AC009133.23
BICD1 CPSF6 SLC17A9 SNRNP200 RP11-566K19.11 ANGPTL2 XRN2 VAV2 IPO5 KIF20A ANKRD27 USP24P1 LA16C-60H5.7 CTD-2010I16.1 NPM1 NOC2L BOP1 SAPCD2 RCC1 STK24 KRT81 RP11-345K9.3 ALDH18A1 UBTD1 CCND1
TLE3 ABHD17C MGAT4B UGT1A8 CHST10 PYGB SMC3 EFR3A RP11-336F14.1 G6PD BASP1 DNMT3B ABL1 SEPTIN10 GALNT14 IL1B TUBB PRPF6 PTPRU RP11-460B17.1 MAT2A SYMPK GMEB2 NAV1 LHX1
TMEM92 LRRC20 SPATA31C2 AC005336.4 EPRS1 INTS8 GANAB ZFC3H1 NDC1 OGFR MKI67 AACSP1 METAP1 WSCD1 LMNB1 DSTNP1 ILF3 NSD2 NF1P2 CDC27 SYNCRIP TSPAN4 AC136352.3 NIPA1
